increased activation of meiosis I spindle assembly checkpoint
Schizosaccharomyces pombe, PomBase single-locus phenotype annotations

A cell cycle checkpoint phenotype in which the meiosis I spindle assembly checkpoint is activated more frequently than normal, typically under conditions that do not cause checkpoint activation in wild-type cells. The meiosis I spindle assembly checkpoint normally delays the metaphase/anaphase transition of the first meiotic nuclear division until the spindle is correctly assembled and chromosomes are attached to the spindle.

Identifier: FYPO:0005512
Synonyms: increased activation of first meiotic nuclear division spindle assembly checkpoint; increased activation of meiosis I cell cycle spindle assembly checkpoint; increased activation of spindle assembly checkpoint during meiosis I; increased meiosis I spindle assembly checkpoint activation
Parent terms: is a meiotic cell cycle checkpoint phenotype

Genes whose perturbation gives this phenotype (2):
- rec12 (DNA topoisomerase type II (DSB-forming) Rec12/Spo11): rec12delta (deletion, microscopy) PMID:21920317
- nup132 (nucleoporin, WD repeat Nup132): nup132delta (deletion, microscopy) PMID:26483559
